Organism: Homo sapiens
Source: Harmonizome dataset DisGeNET Gene-Disease Associations
Set type: disease
Association: gene-disease associations curated from genetic association studies
Measurement: genetic association by data aggregation from genome-wide association and other genetic association studies

Genes (27):
KRT7, ACE, HDAC3, HTR1A, WFS1, CALCA, ITSN2, APOA1, GOLPH3, TAL1, PYCARD, OTC, SFSWAP, APOE, DRD2, RAMP1, BDNF, SLC1A2, TYMS, MTHFR, HTR1F, S100A12, SLC6A4, PNOC, COMT,
SCN11A, SCLY

Gene list: Analgesic Overuse Headache
Link: https://www.disgenet.org/browser/0/1/0/C0522254
